TRICARBOXYLIC ACID CYCLE ENZYME COMPLEX
Homo sapiens, Enrichr library COMPARTMENTS Curated 2025

Set type: proteins located in a subcellular compartment
Resource: https://compartments.jensenlab.org/Search

Genes (16):
- ABHD11 (abhydrolase domain containing 11)
- BCKDHA (branched chain keto acid dehydrogenase E1 subunit alpha)
- BCKDHB (branched chain keto acid dehydrogenase E1 subunit beta)
- BCKDK (branched chain keto acid dehydrogenase kinase)
- DBT (dihydrolipoamide branched chain transacylase E2)
- DLST (dihydrolipoamide S-succinyltransferase)
- IDH3A (isocitrate dehydrogenase (NAD(+)) 3 catalytic subunit alpha)
- IDH3B (isocitrate dehydrogenase (NAD(+)) 3 non-catalytic subunit beta)
- IDH3G (isocitrate dehydrogenase (NAD(+)) 3 non-catalytic subunit gamma)
- KGD4 (alpha-ketoglutarate dehydrogenase subunit 4)
- LDHD (lactate dehydrogenase D)
- OGDH (oxoglutarate dehydrogenase)
- OGDHL (oxoglutarate dehydrogenase L)
- SUCLA2 (succinate-CoA ligase ADP-forming subunit beta)
- SUCLG1 (succinate-CoA ligase GDP/ADP-forming subunit alpha)
- SUCLG2 (succinate-CoA ligase GDP-forming subunit beta)
